CSNK1A1L human kinase ARCHS4 coexpression
Homo sapiens, Enrichr library ARCHS4 Kinases Coexp

Set type: genes whose expression correlates most with the named gene across public RNA-seq samples
Resource: http://amp.pharm.mssm.edu/archs4

Genes (299):
ABCG1, AC002075.4, AC005517.3, AC005534.6, AC006539.2, AC007679.1, AC009245.3, AC013404.1, AC068137.13, AC079250.1, AC090602.2, AC090804.1, AC096664.1, AC098614.1, AC104076.2, AC108039.1, AC114755.4, ACTBP11, ACTBP2, ADGRE3, AF131215.1, AL161905.1, ANKRD44, ANP32BP3, AP000281.1,
AP000662.9, AP000936.1, AQP9, ARHGAP15, ATP5F1BP1, ATP5MC2P1, B2M, BIN2P1, C1QBPP2, CCL14, CCL5, CD27, CD3D, CD3G, CD52, CD53, CD8A, CLEC2B, COX5BP1, CR1, CREBRF, CST7, CTB-79E8.3, CTC-398G3.2, CTC-505O3.1,
CTD-2061E19.1, CTD-2538A21.1, CTD-2561J22.1, DAZAP2P1, DOK1, EEF1A1P10, EEF1A1P12, EEF1A1P16, EEF1A1P24, EEF1A1P27, EEF1A1P7, EEF1GP2, EEF1GP4, EIF4A1P10, EIF4A1P6, EIF4E3, FASLG, FKBP1C, FPR2, FTH1P3, FTH1P8, FTLP3, FYB1, GAPDHP51, GCA,
GIMAP5, GMFG, GNLY, GOLGA5P1, GOT2P3, GVINP1, GZMK, H3-5, HAUS1P1, HCST, HLA-J, HMGB1P1, HNRNPA3P15, HNRNPKP1, HNRNPKP2, IFITM9P, IL2RG, IL32, IQCB2P, KLRC2, KLRC3, LINC02694, LRRK2, LTB, LYST,
MARCKSL1P1, MCTP2, MEFV, MNDA, MSX2P1, MT1P3, MTCO3P29, MTND5P24, MTND5P32, MXD1, MYL6P5, NAMPT, NIBAN1, NPM1P43, NPM1P49, NPM1P8, NUCLEOLINP2, NUTF2P7, OSTF1, PARP8, PFN1P11, PGK1P2, PKMP2, PLXNC1, POU5F1P5,
PPIAL4C, PPIAP21, PPIAP29, PPP1CA, PRDX2P1, PSMC1P11, PSMC1P4, PSMD8P1, PTPN2P2, PTPRC, RAB1C, RANP6, RBBP8P1, RESF1, RIPOR2, RNF149, RNF7P1, RP1-182O16.1, RP1-223H12.5, RP1-229K20.5, RP1-72A23.3, RP11-109L13.1, RP11-109P14.8, RP11-10F11.4, RP11-10G12.1,
RP11-115A15.2, RP11-123J14.1, RP11-147K6.2, RP11-157K17.5, RP11-168J18.6, RP11-173E2.1, RP11-175B9.3, RP11-204K16.1, RP11-20O24.1, RP11-23J18.1, RP11-260N14.1, RP11-264F23.1, RP11-267J23.1, RP11-267J23.4, RP11-272L13.4, RP11-28P17.3, RP11-301G21.1, RP11-305L7.5, RP11-307I14.2, RP11-312A15.3, RP11-313E4.1, RP11-314N13.10, RP11-317N8.4, RP11-318C24.1, RP11-329A14.2,
RP11-343B5.1, RP11-347C18.1, RP11-388B24.4, RP11-389O22.4, RP11-400K9.1, RP11-42D20.1, RP11-440K22.1, RP11-448N11.2, RP11-47G11.2, RP11-481K9.4, RP11-543B16.2, RP11-543E8.2, RP11-558O12.1, RP11-564A8.4, RP11-567G24.1, RP11-57C13.5, RP11-613H2.3, RP11-646D13.1, RP11-681N23.1, RP11-701I24.1, RP11-705C15.2, RP11-759L5.2, RP11-777J24.1, RP11-814E24.3, RP11-824M15.3,
RP11-925D8.3, RP11-92C4.4, RP13-444K19.1, RP3-406A7.1, RP3-423B22.5, RP3-467N11.2, RP3-486I3.4, RP4-570O12.2, RP4-580O19.2, RP4-612B18.1, RP4-803A2.1, RP5-1189B24.1, RP5-837J1.1, RP6-218J18.2, RPL10P1, RPL18AP15, RPL18P13, RPL21P129, RPL21P8, RPL23AP3, RPL23AP57, RPL29P19, RPL29P24, RPL34P27, RPL35P5,
RPL36AP45, RPL4P3, RPL4P4, RPL7AP38, RPL7P6, RPLP0P6, RPS15AP25, RPS17P2, RPS20P35, RPS23P7, RPS26P31, RPS26P47, RPS26P56, RPS27P23, RPS4XP6, RPS7P11, RPS8P3, RPSAP25, RPSAP28, RPSAP31, RSBN1, RTP4, SCDP1, SEPTIN7P7, SERBP1P1,
SH3BGRL3, SKP1P1, SMARCE1P3, SMCHD1, SORL1, SPATA20P1, SSH2, STARD5, STK17B, SUMO1P1, TLR1, TLR4, TLR6, TLR8, TMEM154, TMSB4XP1, TMSB4XP2, TMSB4XP8, TNFRSF10C, TNRC18P3, TRAC, TRAF3IP3, TRAJ24, TRAJ28, TRAJ3,
TRAJ44, TRAJ47, TRAJ6, TRAV12-2, TRAV39, TRAV8-3, TRBC2, TRBJ1-2, TRBJ1-4, TRBJ1-5, TRBJ2-1, TRBJ2-6, TRBJ2-7, TRBV5-1, TRBV6-1, TRBV6-5, TREML4, TUBB4BP7, TUT7, UBBP4, USP15, VNN2, XXBAC-BPG181B23.6, YWHAZP6
